Organism: Homo sapiens
Source: DisGeNET, curated associations
Class: Disease or Syndrome

Associated genes (34):
- ADORA1 (adenosine A1 receptor): score 0.30; CTD; 1 papers
- ALOX5 (arachidonate 5-lipoxygenase): score 0.30; CTD; 1 papers
- ATF3 (activating transcription factor 3): score 0.30; CTD; 1 papers
- C3 (complement C3): score 0.30; CTD; 1 papers
- SERPINH1 (serpin family H member 1): score 0.30; CTD; 1 papers
- EDN1 (endothelin 1): score 0.30; CTD; 1 papers
- FOS (Fos proto-oncogene, AP-1 transcription factor subunit): score 0.30; CTD; 1 papers
- GABRA6 (gamma-aminobutyric acid type A receptor subunit alpha6): score 0.30; CTD; 1 papers
- CXCL2 (C-X-C motif chemokine ligand 2): score 0.30; CTD; 1 papers
- HSPD1 (heat shock protein family D (Hsp60) member 1): score 0.30; CTD; 1 papers
- ICAM1 (intercellular adhesion molecule 1): score 0.30; CTD; 1 papers
- IGF1 (insulin like growth factor 1): score 0.30; CTD; 1 papers
- IL1B (interleukin 1 beta): score 0.30; CTD; 1 papers
- IL6 (interleukin 6): score 0.30; CTD; 3 papers
- IL6ST (interleukin 6 cytokine family signal transducer): score 0.30; CTD; 1 papers
- CXCR2 (C-X-C motif chemokine receptor 2): score 0.30; CTD; 1 papers
- IL11 (interleukin 11): score 0.30; CTD; 1 papers
- JUNB (JunB proto-oncogene, AP-1 transcription factor subunit): score 0.30; CTD; 1 papers
- MMP9 (matrix metallopeptidase 9): score 0.30; CTD; 1 papers
- NGF (nerve growth factor): score 0.30; CTD; 1 papers
- PLAT (plasminogen activator, tissue type): score 0.30; CTD; 4 papers
- PLAU (plasminogen activator, urokinase): score 0.30; CTD; 3 papers
- PLD1 (phospholipase D1): score 0.30; CTD; 1 papers
- S100A5 (S100 calcium binding protein A5): score 0.30; CTD; 1 papers
- CCL2 (C-C motif chemokine ligand 2): score 0.30; CTD; 3 papers
- CCL7 (C-C motif chemokine ligand 7): score 0.30; CTD; 1 papers
- SOD2 (superoxide dismutase 2): score 0.30; CTD; 1 papers
- STAT3 (signal transducer and activator of transcription 3): score 0.30; CTD; 1 papers
- TNFAIP6 (TNF alpha induced protein 6): score 0.30; CTD; 1 papers
- XDH (xanthine dehydrogenase): score 0.30; CTD; 1 papers
- FGF21 (fibroblast growth factor 21): score 0.30; CTD; 1 papers
- IL22 (interleukin 22): score 0.30; CTD; 1 papers
- SMOX (spermine oxidase): score 0.30; CTD; 1 papers
- SPHK2 (sphingosine kinase 2): score 0.30; CTD; 1 papers

Disease: Middle Cerebral Artery Syndrome
UMLS: C0238281
